NAPRT (Homo sapiens): relations recorded in curated interaction databases

NAPRT interacts with ACLY (BioGRID) [PMID 26344197]; APEX1 (BioGRID) [PMID 28986522]; APRT (BioGRID) [PMID 22939629]; ARMC1 (BioGRID) [PMID 35831314]; ARMT1 (BioGRID) [PMID 26344197]; CCDC57 (IntAct/BioGRID) [PMID 25416956]; CDK15 (BioGRID) [PMID 33961781]; DHRS11 (BioGRID) [PMID 26344197]; EEF1A1 (BioGRID) [PMID 26344197]; EHMT2 (IntAct/BioGRID) [PMID 25416956]; EIF2A (BioGRID) [PMID 26344197]; ETNK1 (IntAct/BioGRID) [PMID 28514442]; GRAMD2B (IntAct/BioGRID) [PMID 25416956]; HNRNPK (BioGRID) [PMID 22863883]; HSPA8 (BioGRID) [PMID 22863883]; IDE (BioGRID) [PMID 26344197]; IGBP1 (IntAct/BioGRID) [PMID 26496610]; KRT40 (IntAct/BioGRID) [PMID 25416956]; LNPEP (IntAct/BioGRID) [PMID 28514442]; LRRC47 (BioGRID) [PMID 26344197]; LTA4H (BioGRID) [PMID 26344197]; MAP2K3 (IntAct/BioGRID) [PMID 31980649]; MAPT (BioGRID) [PMID 36634849]; MMGT1 (BioGRID) [PMID 27342126]; NAMPT (BioGRID) [PMID 26344197].
NAPRT interacts with NARS1 (BioGRID) [PMID 35831314]; NENF (BioGRID) [PMID 26344197]; NIF3L1 (BioGRID) [PMID 26344197]; NOL3 (BioGRID) [PMID 22863883]; OR2A4 (BioGRID) [PMID 33961781]; PAFAH1B2 (BioGRID) [PMID 22863883]; PAPSS1 (BioGRID) [PMID 35831314]; PPP2R2B (BioGRID) [PMID 33961781]; PPP5C (BioGRID) [PMID 22863883]; RASAL1 (BioGRID) [PMID 22863883]; RBPMS (IntAct/BioGRID) [PMID 25416956]; RPS6KA3 (BioGRID) [PMID 22863883]; SEC13 (BioGRID) [PMID 26344197]; SEC31A (BioGRID) [PMID 26344197]; SHMT2 (BioGRID) [PMID 26344197]; ST7 (BioGRID) [PMID 33961781]; TCEA1 (BioGRID) [PMID 26344197]; TNRC6C (BioGRID) [PMID 26344197]; TOLLIP (BioGRID) [PMID 33545068]; TOP3B (BioGRID) [PMID 35748872]; TRIM67 (BioGRID) [PMID 36215168]; TRMT112 (BioGRID) [PMID 26344197]; TXNRD1 (BioGRID) [PMID 26344197]; USP14 (BioGRID) [PMID 26344197].